UACC-812
Homo sapiens, Harmonizome dataset COSMIC Cell Line Gene CNV Profiles

disease: ductal carcinoma (Cell Line Ontology, CLO_0009467)

Set type: cell line
Association: gene-cell line associations by copy number variation of gene across cell lines
Measurement: copy number variation by microarray

High copy number (76):
- COMMD6 (COMM domain containing 6)
- UCHL3 (ubiquitin C-terminal hydrolase L3)
- LMO7 (LIM domain 7)
- CTAGE11P (CTAGE family member 11, pseudogene)
- TBC1D4 (TBC1 domain family member 4)
- PHTF1 (putative homeodomain transcription factor 1)
- MAGI3 (membrane associated guanylate kinase, WW and PDZ domain containing 3)
- RARA (retinoic acid receptor alpha)
- CDC6 (cell division cycle 6)
- LASP1NB (LASP1 neighbor)
- SNORA21 (small nucleolar RNA, H/ACA box 21)
- RPL23 (ribosomal protein L23)
- MIR4727 (microRNA 4727)
- MIR4726 (microRNA 4726)
- LASP1 (LIM and SH3 protein 1)
- MIR4734 (microRNA 4734)
- SPMAP1 (sperm microtubule associated protein 1)
- EPOP (elongin BC and polycomb repressive complex 2 associated protein)
- MLLT6 (MLLT6, PHD finger containing)
- SRCIN1 (SRC kinase signaling inhibitor 1)
- MSL1 (MSL complex subunit 1)
- PSMB3 (proteasome 20S subunit beta 3)
- CISD3 (CDGSH iron sulfur domain 3)
- CWC25 (CWC25 spliceosome associated protein)
- RAPGEFL1 (Rap guanine nucleotide exchange factor like 1)
- LINC00410 (long independently transcribed non-coding RNA 410)
- LRRC37A11P (leucine rich repeat containing 37 member A11, pseudogene)
- PCGF2 (polycomb group ring finger 2)
- WIPF2 (WAS/WASL interacting protein family member 2)
- FBXO47 (F-box protein 47)
- PIP4K2B (phosphatidylinositol-5-phosphate 4-kinase type 2 beta)
- CASC3 (CASC3 exon junction complex subunit)
- LOC100131347
- ARL5C (ARF like GTPase 5C)
- NR1D1 (nuclear receptor subfamily 1 group D member 1)
- PLXDC1 (plexin domain containing 1)
- LINC00379 (long independently transcribed non-coding RNA 379)
- RPL19 (ribosomal protein L19)
- MIR19B1 (microRNA 19b-1)
- STAC2 (SH3 and cysteine rich domain 2)
- MIR17HG (miR-17-92a-1 cluster host gene)
- CACNB1 (calcium voltage-gated channel auxiliary subunit beta 1)
- GPC5 (glypican 5)
- THRA (thyroid hormone receptor alpha)
- CDH4 (cadherin 4)
- MED24 (mediator complex subunit 24)
- CSF3 (colony stimulating factor 3)
- FBXL20 (F-box and leucine rich repeat protein 20)
- MED1 (mediator complex subunit 1)
- PSMD3 (proteasome 26S subunit, non-ATPase 3)
- SNORD124 (small nucleolar RNA, C/D box 124)
- LRRC3C (leucine rich repeat containing 3C)
- GSDMA (gasdermin A)
- ORMDL3 (ORMDL sphingolipid biosynthesis regulator 3)
- GSDMB (gasdermin B)
- CDK12 (cyclin dependent kinase 12)
- ZPBP2 (zona pellucida binding protein 2)
- NEUROD2 (neuronal differentiation 2)
- PPP1R1B (protein phosphatase 1 regulatory inhibitor subunit 1B)
- STARD3 (StAR related lipid transfer domain containing 3)
- TCAP (titin-cap)
- PNMT (phenylethanolamine N-methyltransferase)
- MIR4728 (microRNA 4728)
- MIEN1 (migration and invasion enhancer 1)
- GRB7 (growth factor receptor bound protein 7)
- ERBB2 (erb-b2 receptor tyrosine kinase 2)
- PGAP3 (post-GPI attachment to proteins phospholipase 3)
- IKZF3 (IKAROS family zinc finger 3)
- PCDH9-AS2 (PCDH9 antisense RNA 2)
- ATXN8OS (ATXN8 opposite strand lncRNA)
- KLHL1 (kelch like family member 1)
- PCDH9-AS3 (PCDH9 antisense RNA 3)
- LINC00550 (long independently transcribed non-coding RNA 550)
- PCDH9 (protocadherin 9)
- OR7E156P (olfactory receptor family 7 subfamily E member 156 pseudogene)
- LOC647264 (keratin-associated protein 21-1)

Low copy number (4):
- OR2T35 (olfactory receptor family 2 subfamily T member 35 (gene/pseudogene))
- EEF1DP3 (eukaryotic translation elongation factor 1 delta pseudogene 3)
- OR2T11 (olfactory receptor family 2 subfamily T member 11)
- OR2T10 (olfactory receptor family 2 subfamily T member 10)
